Organism: Homo sapiens
Source: Harmonizome dataset NURSA Protein-Protein Interactions
Set type: interacting protein
Association: protein-protein associations by co-occurrence of proteins in complexes recovered using IP-MS
Measurement: protein complex by immuno-precipitation followed by mass spectrometry

Genes (9):
NFKB2, NFKBIB, NFKB1, MYG1, REL, NFKBIE, CLPP, S100A8, ROCK1

Set: RELA
v-rel avian reticuloendotheliosis viral oncogene homolog A. NF-kappa-B is a ubiquitous transcription factor involved in several biological processes. It is held in the cytoplasm in an inactive state by specific inhibitors. Upon degradation of the inhibitor, NF-kappa-B moves to the nucleus and activates transcription of specific genes. NF-kappa-B is composed of NFKB1 or NFKB2 bound to either REL, RELA, or RELB. The most abundant form of NF-kappa-B is NFKB1 complexed with the product of this gene, RELA. Four transcript variants encoding different isoforms have been found for this gene. [provided by RefSeq, Sep 2011] (NCBI Entrez Gene Database, 5970)
Link: http://www.ncbi.nlm.nih.gov/gene/5970
